Organism: Rattus norvegicus
Source: Gene Ontology annotations
Aspect: cellular component
Evidence codes: IBA biological aspect of ancestor; IDA direct assay; IEA electronic annotation; ISO sequence orthology

Genes annotated directly (6):
- Asph (aspartate-beta-hydroxylase): located in, ISO
- Casq1 (calsequestrin 1): located in, IDA PMID:19029185
- Reep5 (receptor accessory protein 5): located in, ISO
- Jph1 (junctophilin 1): located in, IEA; ISO
- Akap6 (A-kinase anchoring protein 6): located in, IDA (part of skeletal muscle tissue) PMID:12709444
- Trdn (triadin): is active in, IBA | located in, IDA PMID:22505613; IDA PMID:7565919

GO term: junctional sarcoplasmic reticulum membrane
The part of the sarcoplasmic reticulum membrane that contains calcium release channels, is devoted to calcium release and is juxtaposed to transverse tubule membrane. The junctional sarcoplasmic reticulum membrane consists of the junctional region of the terminal cisterna membrane.
Identifier: GO:0014701
Parent terms: is a sarcoplasmic reticulum membrane
